L-cysteine transmembrane transport
Caenorhabditis elegans, Gene Ontology annotations

The directed movement of L-cysteine across a membrane.

Identifier: GO:1903712
Parent terms: is a L-cysteine transport; is a L-alpha-amino acid transmembrane transport
Aspect: biological process
Evidence codes: IBA biological aspect of ancestor

Genes annotated directly (1):
- mfsd-12 (Major facilitator superfamily domain-containing protein 12): involved in, IBA
